# protein import into mitochondrial intermembrane space

Organism: Xenopus tropicalis
Source: Gene Ontology annotations
Aspect: biological process
Evidence codes: IBA biological aspect of ancestor; IEA electronic annotation

The import of proteins from the cytosol across the outer mitochondrial membrane into the intermembrane space.

Genes annotated directly (2):
- chchd4 (coiled-coil-helix-coiled-coil-helix domain containing 4): acts upstream of or within, IEA | involved in, IBA
- hspd1 (heat shock protein family D (Hsp60) member 1): involved in, IBA

Further genes annotated to more specific terms (1):
aifm1

Identifier: GO:0045041
Synonyms: mitochondrial intermembrane space protein import; protein import into mitochondrial IMS; protein transport into mitochondrial IMS; protein transport into mitochondrial intermembrane space
Parent terms: is a mitochondrial protein import pathway
Child terms with annotated genes: protein import into the intermembrane space via the disulfide relay system (2)
